PMC5287109-supp Gad.290940.116 Supplemental Table 1.xlsx-DMEM V MEM6 DMEM down-TargetID
Homo sapiens, Enrichr library Rummagene signatures

Study: PMC5287109
Set type: gene sets mined from supplementary tables of open-access papers
Resource: https://rummagene.com/

Labelled down (102):
- OSBPL10 (oxysterol binding protein like 10)
- ANGPTL4 (angiopoietin like 4)
- MTHFD1L (methylenetetrahydrofolate dehydrogenase (NADP+ dependent) 1 like)
- XBP1 (X-box binding protein 1)
- MSC (musculin)
- DUSP4 (dual specificity phosphatase 4)
- GPT2 (glutamic--pyruvic transaminase 2)
- MID1IP1 (MID1 interacting protein 1)
- CREB5 (cAMP responsive element binding protein 5)
- TNFRSF12A (TNF receptor superfamily member 12A)
- SLC1A4 (solute carrier family 1 member 4)
- DDIT3 (DNA damage inducible transcript 3)
- SLC1A5 (solute carrier family 1 member 5)
- SOWAHC (sosondowah ankyrin repeat domain family member C)
- CEBPG (CCAAT enhancer binding protein gamma)
- TSC22D3 (TSC22 domain family member 3)
- NCOA7 (nuclear receptor coactivator 7)
- PPP1R15A (protein phosphatase 1 regulatory subunit 15A)
- KLF4 (KLF transcription factor 4)
- CHAC1 (ChaC glutathione specific gamma-glutamylcyclotransferase 1)
- BIN3 (bridging integrator 3)
- PTPDC1 (protein tyrosine phosphatase domain containing 1)
- SLC25A24 (solute carrier family 25 member 24)
- CHKA (choline kinase alpha)
- TGFBI (transforming growth factor beta induced)
- OSBPL6 (oxysterol binding protein like 6)
- SLC38A2 (solute carrier family 38 member 2)
- AKNA (AT-hook transcription factor)
- GRPEL2 (GrpE like 2, mitochondrial)
- ADM2 (adrenomedullin 2)
- MTHFD2 (methylenetetrahydrofolate dehydrogenase (NADP+ dependent) 2, methenyltetrahydrofolate cyclohydrolase)
- CBS (cystathionine beta-synthase)
- CTH (cystathionine gamma-lyase)
- AKT3 (AKT serine/threonine kinase 3)
- EIF3C (eukaryotic translation initiation factor 3 subunit C)
- INHBE (inhibin subunit beta E)
- PSMC3IP (PSMC3 interacting protein)
- FAM107B (family with sequence similarity 107 member B)
- PDE4D (phosphodiesterase 4D)
- PPM1M (protein phosphatase, Mg2+/Mn2+ dependent 1M)
- STX11 (syntaxin 11)
- LHX8 (LIM homeobox 8)
- PMAIP1 (phorbol-12-myristate-13-acetate-induced protein 1)
- RNF41 (ring finger protein 41)
- CCN1 (cellular communication network factor 1)
- MYLK (myosin light chain kinase)
- WWTR1 (WW domain containing transcription regulator 1)
- TRIB3 (tribbles pseudokinase 3)
- RND3 (Rho family GTPase 3)
- DUSP6 (dual specificity phosphatase 6)
- EIF3CL (eukaryotic translation initiation factor 3 subunit C like)
- XPOT (exportin for tRNA)
- ODC1 (ornithine decarboxylase 1)
- BEST1 (bestrophin 1)
- IFRD1 (interferon related developmental regulator 1)
- LIMCH1 (LIM and calponin homology domains 1)
- HERPUD1 (homocysteine inducible ER protein with ubiquitin like domain 1)
- PSAT1 (phosphoserine aminotransferase 1)
- UPF3B (UPF3B regulator of nonsense mediated mRNA decay)
- ALDH1L2 (aldehyde dehydrogenase 1 family member L2)
- ATF3 (activating transcription factor 3)
- EGR1 (early growth response 1)
- PHC2 (polyhomeotic homolog 2)
- HINT3 (histidine triad nucleotide binding protein 3)
- ATXN2L (ataxin 2 like)
- NUPR1 (nuclear protein 1, transcriptional regulator)
- ATF4 (activating transcription factor 4)
- DDIT4 (DNA damage inducible transcript 4)
- SLC7A11 (solute carrier family 7 member 11)
- GADD45A (growth arrest and DNA damage inducible alpha)
- KHDRBS3 (KH RNA binding domain containing, signal transduction associated 3)
- ZBED3 (zinc finger BED-type containing 3)
- SPOCD1 (SPOC domain containing 1)
- NFIA (nuclear factor I A)
- CDH19 (cadherin 19)
- AMH (anti-Mullerian hormone)
- ASNS (asparagine synthetase (glutamine-hydrolyzing))
- TUBE1 (tubulin epsilon 1)
- ARHGEF2 (Rho/Rac guanine nucleotide exchange factor 2)
- SLC3A2 (solute carrier family 3 member 2)
- TXNRD1 (thioredoxin reductase 1)
- CARS1 (cysteinyl-tRNA synthetase 1)
- CLIC4 (CLIC family member 4)
- GDF15 (growth differentiation factor 15)
- DDR2 (discoidin domain receptor tyrosine kinase 2)
- EFNB2 (ephrin B2)
- VEGFA (vascular endothelial growth factor A)
- SRXN1 (sulfiredoxin 1)
- PMEPA1 (prostate transmembrane protein, androgen induced 1)
- ABL2 (ABL proto-oncogene 2, non-receptor tyrosine kinase)
- TRMT13 (tRNA methyltransferase 13)
- SNTB1 (syntrophin beta 1)
- TGFA (transforming growth factor alpha)
- OSGIN1 (oxidative stress induced growth inhibitor 1)
- PSPH (phosphoserine phosphatase)
- YARS1 (tyrosyl-tRNA synthetase 1)
- RCAN1 (regulator of calcineurin 1)
- RGMB (repulsive guidance molecule BMP co-receptor b)
- DLX1 (distal-less homeobox 1)
- SCRG1 (stimulator of chondrogenesis 1)
- PCK2 (phosphoenolpyruvate carboxykinase 2, mitochondrial)
- TMEM79 (transmembrane protein 79)
